Set: U266
Species: Homo sapiens
Database: Enrichr library ARCHS4 Cell-lines
Set type: genes most highly and specifically expressed in a cell line or tissue across uniformly processed public RNA-seq samples
Resource: http://amp.pharm.mssm.edu/archs4

Genes (2395):
DUSP22, CDK14, ALDH1L1, OR2C1, CPEB4, CD74, CT45A10, DRD2, ISCU, FGF22, CREB3L3, MYL2, ATP8B3, NR1D1, GLCCI1, PAQR6, SSU72L2, ARHGAP9, ZNF136, SELPLG, FAM86HP, IL23R, LMTK3, CGB3, EIF2AK3,
IGLCOR22-1, FUZ, PCDH20, RPL23AP34, MAGEA8, PCBP1, NCOR1P1, POLR2KP1, CT83, RAVER1, HCG4P7, ZNF223, TMEM151B, MX1, RPL23AP20, MED28P7, GP5, ARHGAP42P1, MIDEAS, WNT10A, GYPC, INPP5D, VN1R51P, ZNF625, CNN2P1,
NEB, TRGV3, HOXD4, CT45A3, GABRR2, ZNF528, CPNE6, DUSP5, NFE2L1, CXADRP3, CNN2P3, EFCC1, DRC5, MUTYH, USP32P1, RNF187, IL17C, DNM1P46, FBXO45, ZBED3, KLF2, POU2AF1, KIF21B, NLRP11, RAPGEF4,
CILP2, ZNF79, UBE2CP2, TIFA, GOLGA2P3Y, BMPER, ITGAM, IL9R, FUNDC2P4, SLC5A12, CD53, OFD1P6Y, BIK, YJEFN3, PFN1P6, UGT2A2, TIMM44, HYDIN2, HTR2C, HERC2P7, SYCE1, NLGN1, KDM2A, SEPTIN14P19, CCN4,
FCER1G, RELB, LRRC10B, ACVR1C, TIGD3, TMEM132D, TREX1, EIF5, PTPRVP, MZB1, IL4I1, SMIM45, SP3P, CDK2AP2P2, NIPSNAP3B, ARGFX, PRR14L, MGAT3, PCDH11Y, NPIPB7, LHX3, EYA2, NR5A2, DCAF8L2, MAGEC3,
TP63, CRB2, METTL18, RSPH6A, SPATA31A3, IQSEC1, LRRC37A13P, KCNK13, GPR19, SLC22A1, SLCO2B1, NKIRAS1, UCHL1, GRIFIN, GNRH2, NACAD, CTBP2P6, RPL23AP92, QPCT, SERP1, GDPD2, INO80D, UNC13C, TRAC, SFMBT1,
PABPC4, ALG1L9P, GOLGA8UP, CYP4F62P, OR7E21P, ATP8B2, FDPSP1, MRPL40P1, IGLV1-36, TSHB, LRGUK, SEL1L, RFPL4B, LEFTY2, SPATA32, SLC10A6, LSAMP, ELOCP28, VCY, DBP, LCN1, IL2RB, RASA4DP, RAB39B, KCNA2,
BTNL8, ZFYVE28, IGHA1, ISG20, MRPL35P4, AMY1A, EML6, TRIM50, AANAT, DDX6P2, MTND2P13, CA15P1, IL3RA, TBXT, KCNK15, CBLN3, ACTG1P1, VN1R80P, HMGN2P28, FSTL4, ST3GAL5, HLA-DQA2, CEP19, SLC25A34, ZNF266,
ZNF652, DND1P1, PLPP2, DUSP26, DUX4L26, SPACA4, ZNF233, FOXR2, EEIG1, GOLGA6L11P, VWA3A, A4GALT, CICP18, HOMER3, SPDYE7P, KLHL21, ABCA10, HK3, PPP1R3E, CARD8, RBMY2FP, CCDC28A-AS1, ERVV-1, TRAV41, HIGD1B,
TAGAP, ZNF578, PDIK1L, PLXNC1, TBC1D3D, IGLV3-1, EGR4, TFEB, ZNF793, MYO18A, PFN4, NUDT11, SIGLEC17P, SNTB1, TTLL13, MCOLN3, CYMP, HINT2, GOLGA6L2, TKTL2, SPDYE4, CDK3, CARD17P, KLF11, HOMER2P1,
ATE1, DPY19L2P3, BATF, MYRFL, TMEM184B, PRORY, STARD6, CYP27B1, EIF4E3, ZNF530, MUC20P1, CTAG1B, GAB1, NMRK1, SDHCP2, NOXRED1, RPRML, NR1I2, KLHL6, IGHVII-40-1, IRF4, VSX2, SNRPCP9, RLN2, FAM106A,
SELENOS, SYCE2, RRN3P2, IBSP, ODAD4, PDE4DIP, PAQR9, PSMD8P1, RNF151, CICP9, TREX2, PTP4A2P1, SUPT20HL1, RNFT2, CD70, RPL23AP84, MS4A4E, NLRP9, TIMD4, CTAGE16P, DAP3P1, IGBP1P1, ZNF549, SCN3A, COX6A2,
DZANK1, AMH, JCHAIN, ZNF608, BORCS8-MEF2B, UBE2J1, CALCR, TRIM60P18, ADAMDEC1, USP41P, CICP4, BUD31P2, CMAHP, TMC1, INAVA, DPY19L2P5, CLECL1, PMVK, RPL7P30, SLC37A1, SIGLEC7, OBP2B, KCNK9, GTF2IP5, RPL35AP32,
GABRG1, PBX1, HMX2, KCNN3, GAPDHP54, NDN, TMEM255A, HSD11B1, TBX6, HSPB7, GOLGA6L7, SYNE1, CD200R1, DAPP1, EMBP1, SNX18P4, PAGE2B, IPCEF1, BTG2, PSAT1P2, ZNF847P, PTPRC, UTS2R, SAXO6, DNM1P34,
TSPAN7, WIPF1, SPCS2P3, PRCC, TYK2, TMEM178A, RGS6, FOSL1P1, MKRN4P, PTPN22, ZNF569, FANCD2P2, RSPO4, CACNG6, BNIP3P11, FGFBP2, TRBV20-1, YBX2P1, FBXL13, IL27RA, NOC2LP1, GLYATL1P4, INHBC, MED15P9, UNC5CL,
CALHM3, RAB33A, TSTD1, LRRC72, EIF1P6, PRDM2, DGKE, SLC7A5P2, TAFAZZIN, CLEC1A, SPDYE12, E2F3P2, FTOP1, CYP2C8, SUMO2P15, SLC47A1P1, GGT3P, OSTCP8, FAM197Y3, PRTN3, MYBPH, RPL31P2, SLC45A2, CRIPTOP5, ZNF676,
MAGEA9, CCR1, LAGE3P1, SPDYE18, HESX1, ANKRD62P1, TP53TG3D, TMEFF1, ANGPTL6, KCNH4, CFHR3, CRLF2, SRPK3, DSCR8, CARS1P2, WHAMM, SLCO1A2, ZNF965P, CLCNKA, BST2, TACR3, PDCL3P4, HLA-DMA, XAGE1A, FRG1EP,
FAM167A, RPS12P28, RPS16, ADAMTS20, FAM9B, RASGRP3, RNASE10, POU5F1P4, IFI6, THAP12P3, ADAR, MYBPC1, ARHGAP45, ALMS1P1, CORO1A, MEF2B, PRKG1, CYP4F32P, GLYATL1B, HFM1, ZNF557, DAZ4, SUCLG2P2, NF1P8, ATOX1,
RASA4, GEN1, ZNF883, MRPS31P2, ENPP4, GRIN3A, TAC1, TAS2R38, TVP23BP1, RARRES2P2, ACTG1P17, RTP4, NXF2B, ZNF200, CARD16, B4GALNT1, KCNT1, JOSD1, SMC4, TTBK1, SLX1A, CIRBP, RAB37, MAP3K19, GPRASP3P1,
PPIL1P1, ST6GALNAC4, ANTKMT, GXYLT1P6, IGHV3-41, LILRB4, PCDHGA7, DPYS, PLA2G2F, CNGA4, OR1J1, ENPP5, MTCO3P24, CRACD, UBE2Q2P16, RRAGC, DUX4L37, ALOX5, FAR2P4, HERC2P4, UCN, CYP4F35P, ESRP1, MB21D2, ALOX5AP,
MUC6, IFNAR1, CD180, PRSS27, EBAG9P1, PTCH1, DISP3, IRF7, ZNF833P, SSTR3, TSPOAP1, BPIFC, IGHVII-46-1, SDR42E1, NR4A3, STAT4, SPHK2, GOLGA7B, RAF1, CYTH1, RPL10, FMR1NB, TRMT1L, KRT18P46, BCL2L11,
FMNL1, POU4F1, MAGEA1, RPS14P4, ZNRF2P1, GOLGA8S, CCL27, NRROS, MGAT2P2, IGKC, CSAG2, ERGIC1, ACTG1P22, NOBOX, CFHR4, CNTNAP4, SH2D3C, TRAF1, CACNG7, FYTTD1, CNGB3, ST8SIA2, MED15P1, PRUNE2, SDC1,
CLN6, RAPSN, SPATA25, BNIP3P42, PYDC1, ZNF497, SFPQP1, CYP4F30P, PRKD2, STK32A, HMGB1P36, ZNF439, ZNF157, PNOC, CIMAP1A, PRR25, OTUD7B, HPRT1P1, IGHVIII-47-1, ISCA1P4, SPARCL1, USP9Y, DEFB109D, PXDN, ENPEP,
GTF2IP14, SLC31A1P1, NDUFA3P1, MTND5P30, GJA4, CNTN6, CARD11, ZNF878, ADAM7, MAP2, LINC00328-2P, TOP1P1, MAGEA9B, DRD4, THRAP3P1, MED15P6, TIGD7, PPP4R3C, DNAJA1P3, TRIM47, MICAL3, ZEB2P1, ZNF702P, ST6GAL1, KRT8P42,
CASP10, LDHC, FAM50B, RAB36, KRT19P2, MYOM2, ASMT, NOD2, RPS28P7, DMP1, TEX29, ODAD1, MAGEA5P, NF1P6, TMEM132B, NOP56P1, RHEBL1, VENTXP5, GBA1, CEP295NL, RINL, ANKRD33B, NEMP1, FBXW2, ZNF725P,
KDM5D, SRP68P1, RFPL3, FOXI1, OAS1, DNAH1, ANKRD24, PNMA6A, HCLS1, NUTM2E, H1-7, IGKV1OR2-108, ZNRF2, TICAM1, CD52, ERMN, PAQR4, ROPN1B, B4GALT3, HMGB3P27, ZNF433, CCDC154, DYNC1I1, RRAGD, ADCY5,
ICOSLG, DUXAP8, HMGB1P44, GXYLT1P4, RSL24D1P8, MX2, CHIT1, SEPTIN1, DFFBP1, MEIG1, MLLT10P2, UBE2QL1, CSDC2, SNX18, MTND4P34, CTAG1A, TMPRSS9, MARK3P3, NFATC2, MANEAL, CABYRP1, ZNF540, SSH2, TP53TG3, MCL1,
RUBCN, P2RY11, STK10, POTEE, PDLIM1P4, DUX4L35, DNASE1L2, CYP3A7-CYP3A51P, H2AC9P, NHLRC4, SOCS5P5, TCEA1P1, IL2RG, ITGA4, STRBP, HCG4B, TCF24, FNDC3B, DEF6, SLCO3A1, IRX5, BIN2, DNM1P24, TUT4, SVEP1,
PGLYRP1, NEK2P4, IGLL1, SSU72P6, CYCSP11, ADAT3, NXPE3, ABCD2, FXYD6P2, TPTE, NEFL, OR10AB1P, PDK2, ANKRD34A, MAGEB1, TPSD1, CFAP100, SYVN1, DPY19L1P1, OSTCP6, RUNX3, SH2B2, CT45A5, SPATA31C2, RGS7,
DUS3L, MTND3P10, SMPD3, TRIML1, HUS1B, CTSLP8, NUTF2P2, TSHR, UBL5P4, THEMIS2, BHLHE41, XCR1, NF1P4, SETP9, NLRP7, TMEM121B, RIBC2, SCAMP3, CA15P2, MYT1L, MUSK, IGKV3OR2-268, PIEZO2, SNX18P23, RHOBTB2,
ARFGEF3, CD3E, AVPR1A, CTLA4, IL12RB1, IGHV3-47, SCGB2B2, NEFM, CYP2U1, SMPD1, TNFRSF17, LRWD1, SGSM1, H2BC27P, COX7BP1, PKHD1, KRT18P52, SLC30A8, TP53TG3F, TSPEAR, RENBP, COXFA4L2, APBA1, AIM2, ARHGAP4,
ANOS2P, DDX53, NRADDP, RFPL3S, DUXAP4, FGF21, UCP3, ZNF763, OXGR1, KCNH5, LRIT3, POLR3C, PES1P1, CT45A2, CARMIL2, AVPR2, GOLGA8EP, SNX20, RIMKLBP1, ADM5, INHBE, SAP18P3, FAM197Y7, OTUD1, TEC,
SNRPGP4, KMT2E, VSTM4, TRHR, CSNK1A1P1, RBMXP4, ALPK2, CARMIL3, SLCO5A1, LOC102724560, GMFG, BTG4, MSR1, PILRA, PPIEL, CD244, GNA13, RASGRP1, GPR68, FPR2, ANKRD30A, CCDC180, SYTL3, SMTNL1, AKAP13,
PMS2P5, GARS1, RAB33B, CICP2, ANKRD20A2P, BMP8B, ICAM2, ZNF781, CD320, ARHGAP36, TPI1P2, TTC39DP, S1PR1, SIGLEC6, CLEC2L, KCNQ5, HLA-DRA, SLC16A8, ALDH1L2, IHO1, TRIM61, HSPB1P2, SLC46A2, TRBV12-5, NLRP1,
CYP2D7, NAA15, RCC2P6, TRIM60, CDH18, PDCD7, SPDYE21, TSSK6, GRM5, SPDYE10, RPL23AP3, BNIP3P29, CDK9, ONECUT2, CD79B, TIGIT, IMPDH1P10, RASSF6, SDHDP6, SEPTIN14P4, BSPRY, OR1H1P, SLC26A1, HNRNPA1P70, ZNF812P,
DPY19L2P4, TNFAIP3, ADAM20P1, CSPG4P11, HEY2, TSPY5P, SLC28A3, HCRT, FNIP1, BICDL1, DNMT1, TNS3, GGT4P, ZBTB12BP, ZNF585B, ZNF568, HTATSF1P2, MTCO2P22, UBE2V2P1, BMP8A, PTGES3P4, TERF2IP, EIF3LP2, COX6CP1, RPS4Y1,
GNG7, PTGER4P3, CT45A1, CNDP2, CAMK1D, LYG2, NIPA2P1, CYCSP40, NRG2, FCF1P2, PIP5K1B, NGRN, DOK3, TRGV1, CCDC89, ICAM3, ELK2BP, KRT25, FBXO43, SOD1P1, RPL39P34, CLEC1B, KLHL3, CLUHP10, OAS2,
LHB, ZNF85, SLA, GRM2, SPDYE15, WEE2, DIRC1, EHD3, MTCO3P23, ITGA8, BAGE2, BNIP3P27, ACP5, SNX29, OR7E7P, PLXNA4, OR4A49P, THAP5, TRPM2, CMC4, MRPL51P2, PANX3, VPS37B, SLC6A5, KLK14,
FGR, ANKK1, ATF5, SLAMF6, PRDM5, ZNF653, TCF3, ZNRF2P2, IGLVIVOR22-2, TSEN15, CGB1, CAMKK2, MARS1, SKA1, CLPTM1L, RSPH14, KRTAP10-2, HLA-DPA1, CTBP2P2, TEKT5, DUSP5P1, SLC25A52, LY9, POTEKP, CD300LF,
CCDC110, PSTPIP1, PGBD4P3, GCSHP3, GARIN1B, ZNF610, OAS3, HIVEP1, CPNE5, DPY19L2P1, HERC5, TOR3A, BRSK1, GJB4, CELF2, CEACAM16, E2F3P1, LRRC63, FBXO48, CFAP47, ACTL10, PLGLB2, CTNNA3, RAB6C-AS1, ST3GAL1,
LAX1, TAS1R3, FLYWCH1P1, TFF2, BLK, PI15, CLDN15, RFFL, IGSF22, GSPT2, IL6R, TRDV3, EPG5, FAM53A, BCRP5, GUSBP5, ZBTB21, KRT8P12, LRRC37A12P, NEK2P2, BCRP4, GM2A, TMEM41A, EIF3G, CCL4L2,
IL22RA1, CYP19A1, IKZF3, GLI1, FAM3D, CRYBB1, RNF19A, VN1R96P, BCAN, EFL1P1, CCDC88C, OR2AT1P, HPCAL4, GATM, PSMB9, VPS26C, RPS26P45, GRIP1, SYNGR3, DUX4L34, MTCO1P39, BNIP3P16, CCNDBP1, KRT18P6, HPCA,
CUBNP2, MAPKBP1, PNMA6B, CCL3L1, F8A3, ANKRD20A3P, THAP5P1, TMEM62, VN1R81P, UGT1A12P, HNRNPA2B1, HMCES, LDLRAP1, RHBDF2, VAV1, INPP4A, CHRNA1, USP38, OR13E1P, BARHL1, CDH8, FBXO46, BACH2, PYGO2, KCNK2,
SUDS3P1, FLI1, CYLD, ZDHHC11, MT1XP1, VN1R84P, XDH, LMAN1L, RALGPS2, CLEC12A, OR13J1, SYT11, PATL2, PRPF4, ZSCAN5C, UAP1L1, GOLGA8IP, PABPC3, PPAN-P2RY11, IL36A, MSL2, SDCBPP2, COL6A4P1, CXXC4, TLNRD1,
TRGV5, BMP6, GLE1, ZNF404, ZNF728, NPB, CHST12, NPFFR2, IGHV3-43, PRDM13, BMF, CSAG3, PARM1, CNTNAP3P5, TGIF2LX, MMP23B, ENTPD1, DPY19L1P2, DEFB126, ASNSP3, EFCAB8, MAGEA3, ATF4, PNMA5, PLVAP,
ZNF630, CSF2RB, NDUFAF4P2, ARB2BP, IZUMO1R, CFLAR, FDPSP8, ASPDH, ZNF441, FTL, NMRK2, WHRN, RPS26P43, SLC25A19, INIP, NBPF4, ANKRD30BP2, ARID5A, RFPL4AP1, VN1R82P, CICP5, RAB29, NUDCD3, CCDC141, IGHV3-42,
ARID1A, ASS1P2, CHODL, TSSK2, RASAL3, RASA4CP, NSG2, SH2D1A, PLPPR1, PMS2P10, GPRC5D, AP1M1, CIART, TENT5C, CASP8, GXYLT1P3, ADGRE1, OR56A3, SLC6A13, PRR22, NT5DC4, CPLX3, OSTF1P1, OCSTAMP, P2RX5,
OR52W1, TRBV14, EVC, ZNF90P2, CYP4F25P, NFE2L3, NBPF10, HYCC2, PAGE2, TPRX1, CPLX1, ZNF570, BTN2A2, CACNA1F, TMPRSS3, TMPRSS15, CXXC5, NTMT2, GPRC6A, TPSB2, ZNF837, ZNF296, MUC15, SFMBT2, CCL3P1,
MAGEA2B, WDR87, SLC25A25, SASH3, MEIKIN, SOHLH2, ODAD3, ALLC, CDCA5, PTMAP1, CCPG1, UBA52P6, ZNF786, MMP21, ABHD8, TFEC, NLRP2, NUTM1, CPXM2, TRIM69, DUX4L50, REEP1, SPAG8, GRIN3B, RND1,
GRAMD4P7, CFAP144P1, ESR2, STAC3, MYBL2, NRTN, GPR132, NDNF, TMEM119, LMLN, CDKN2C, KMT5AP1, MAGEA6, ZNF709, TDRD5, PRR29, VWA5B2, ZNF501, H1-10, RPS23P6, C4B, BRI3, NF1P7, ARHGAP31, FAM9A,
IGLV1-50, NOTCH2NLA, CD40LG, ADM2, KRT8P34, UPF3AP3, SPTBN5, IFNLR1, P2RY8, FREM3, SH3KBP1, RSL24D1P6, SLC1A4, KCP, CCR3, EDNRB, FAM178B, SPDYE3, OR1Q1, RPS21P4, ALG1L15P, ATP5MGP6, PLAAT2, TEX22, MED15P8,
GAPDHP48, COL20A1, SLC2A8, SLCO6A1, SPACA5, PRELID3BP11, MKRN1, SLITRK1, MTATP6P24, HLA-K, CNST, IGKV1OR1-1, LAMA2, TUBA3C, SLC6A9, IGLV1-51, ZNF285BP, KCNA3, LEF1, BCL9P1, SLC49A3, RPS3AP24, ENDOU, EPHA6, TMEM71,
ARR3, MS4A13, SPRR4, GOLGA6A, TSSK5P, IKBKGP1, EIF4HP2, ALKBH7, CIMAP2, VDAC2P3, SPATA31E1, DNASE2, ADAM22, DOCK2, ZNF329, JUND, ERICH3, HLA-B, ZFY, CLDN14, CNBD1, SLC25A36P1, RRM2, FSIP1, SP140,
KCNJ1, PNLDC1, DNAJB9, DND1, AHCYP2, H2AB3, ADCY3, PIAS4, ASTN1, AMER2, HNRNPH1P1, STK17B, ATP5MC1P4, HERPUD1, CELF6, GARIN1A, PYY2, CICP26, CHRM3, ITPRIPL1, RRP12, NF1P11, MED15P7, CYCSP38, SMARCE1P2,
ECM1P2, SYF2P2, CYTIP, ADAMTS12, PLEKHJ1, MYO18B, SLC2A12, CEACAMP11, ATP13A4, GOLGA8J, ESPNP, NEURL2, PHF2P2, ISLR, IRF2BP2, LMOD1, RPL14P3, TTC9B, ACER1, ZGLP1, RASSF5, RAPGEF2, PKD1L1, PUM2, ANO8,
MYLK2, RRS1, CETN4P, DRICH1, ADPRH, CLEC12B, CYP4F60P, VWA7, PEX5L, RBMS1P1, UBE2FP1, SAMD12, AMD1P3, LYPD8, SRSF9P1, RPLP1, IGHV7-40, PARP10, MGAT2, PTN, COL4A3, CSMD1, GABRA3, LRRC43, CBY3,
ADO, SNRPCP3, SYN3, CCR2, NFKBIE, SNX25P1, BOLA1, PKHD1L1, PMS2P6, IMMP1LP3, CDV3, RPL35P1, AMBN, LINC00265-2P, BNIP3P17, IGFALS, ATOSA, VN1R46P, STAT1, IQSEC3, OSBPL6, FAM197Y8, MAGEC1, OR52E6, CD48,
TMC3, RPL18AP7, C7orf57, ANKRD20A1, GDPD4, ZNF829, SERPINE3, JADE1, KCNK12, NDUFB4P11, TMEM184C, XAGE5, GPR45, SLC47A1, TYMS, ATXN2L, TPGS1, USP2, SPSB1, HERC2P5, MARCKS, TEX19, GRAMD4P8, BHLHA15, WDR33,
TXLNGY, COLQ, HMGN2P40, ERN1, SPDYE1, SIN3A, SLC25A45, KLHL24, NKPD1, GOLGA2P4, CHAC1, FAABTP, CTAG2, ALG1L6P, DNM1P51, ASIC3, ZNF826P, CCDC192, CEP41, HLA-DRB1, RASA4B, E2F2, HMGN2P19, SNX18P9, ZNF461,
CFAP91, ZNF583, CD86, BMAL1, CALML6, TXLNB, CLEC3B, CHRNB3, TRPV3, FEM1AP4, ZNF415, PIP5KL1, HLA-DRB3, CYP4F27P, SEMA3D, DTX3, DMXL2, XKRX, ZNF680P1, RCAN3, VEGFD, ELK3, CCDC39, RPL18P13, DUX4L18,
NIBAN1, GAB3, RPL23AP97, SLC26A10P, CABLES1, RSPH4A, SMARCA4, CYP26A1, FRMPD4, IL21R, VN1R1, BIRC3, RHEBP3, PASD1, TRIM55, COL28A1, ZBP1, DOC2GP, GRAMD4P2, CDK20, SPATA31D1, TSPYL5, CCL3, TNFRSF13B, CHSY1,
RRH, PAGE5, RPS15, TBPL2, TOB2P1, APOL3, IL10RA, SDK2, TANC1, CICP3, FBXO40, ZNF554, IKZF1, TCL1B, LCP2, SLC15A4, PSMD4P1, CD38, CRHR2, IRAK3, XYLT1, ZIM2, FAM170B, GABRG2, IL16,
AP3B2, DEPTOR, CYP4A11, LCT, ORAI2, IFI16, ADAD2, SOX5P1, VN1R7P, COX7B2, SIAH2, TEX13A, CAPN14, MEF2D, LHX8, MICB, VN2R19P, GTF2F1, CCRL2, VMAC, UMODL1, GDF9, WDR64, ARID3B, COLEC11,
IGHVII-44-2, AMZ1, MAGEB16, BCRP3, NLRP6, RNF157, ARPC5L, IGLV6-57, TRBJ1-6, CDH23, CCDC85A, OBP2A, GUSB, SCGB2B3P, OR8R1P, CCDC152, MYOT, MINDY2, SKAP1, RPL9P33, S1PR2, CES4A, CUL1P1, ZSCAN12P1, CDH10,
DAPK1, PBXIP1, TOMM20P2, PDLIM3, CCSAP, IL13RA2, CCND1, CCDC144A, MAPK8IP2, ESR1, PROK2, LARGE1, TTC36, CD200R1L, TUBA8, ERVV-2, RCSD1, PAWRP1, NCMAP, DRGX, RAP1B, GTSF1, PRKXP1, TNFRSF14, WAS,
ASCL1, JSRP1, TXNDC5, KIAA0319, FILIP1, PPP2R2B, IL22, SPATA31B1P, UTY, CALHM1, HTRA3, CD96, DPF2, UGT1A11P, SLC5A11, ANKRD30BP3, GPR171, COL6A4P2, AGAP2, SGCA, KLF2P1, PIN4P1, PDZK1P1, ARX, ZNF44,
BCL2, PLGLA, CLPP, DENND2C, H2BC20P, DUX4L19, GPR25, INSC, IL13, LIMD1, OR7M1P, UBE2D3P3, CBX7, SOD3, USP51, OVOL3, TRAM1L1, MEI1, FAAH2, TRGV4, WBP2NL, SLC6A21P, KANK1, TUBG1P, RPSAP43,
HEYL, CTU1, ZNF737, DCST2, AMIGO3, GOLM2P1, IRF5, POU2F2, ADAMTS7P4, ZNF747, IGHA2, KRT18P34, PKP2, XKR6, ZNF135, LTBP1, AKAP6, ALG1L1P, HCFC1, SKOR1, CLUHP4, UBE2Q2P6, TBC1D3, AHCYP8, GAS2,
ASS1P12, FOXD4L1, PDLIM1P1, XAGE1B, HERC2P10, RNF34, FAM197Y6, LRRC58, DDX39BP1, MYCL, BEX5, CEACAM21, LRRK1, E2F8, FMO4, BDKRB1, CERKL, GALR2, OR1J4, KLRC2, HLA-DRB5, TRIM64B, RPS3AP53, OR56B1, PPP1R2,
ECEL1P3, PPP1R16B, JAKMIP3, GOLGA6L3P, ZSCAN18, CCL4, HS3ST5, CCT8L1P, CFHR2, ZBTB43, RPL7P42, MLKL, PGLYRP4, HSH2D, SMARCE1P6, SENP5, ZSCAN10, ANO4, SYNGR4, OR13A1, CIMAP1B, MBLAC1, DSPP, ZNF235, TOX2,
GPBAR1, TPSP2, PAEP, PRR5, CT45A6, HSD17B1P1, PKD1L3, CLEC7A, PHF7, PPM1L, GGT1, H2BC19P, ZC2HC1B, FKBP6, MS4A15, HLA-DQB1, LY96, DENND4B, POU6F2, IFIH1, MAGEB3, TTC21A, FAM209B, YWHAEP7, COL4A4,
TMEM140, BNIP3P5, STBD1, EGLN1P1, IFI30, STPG3, MDS2, PLEKHO2, SRP68P3, RPL23AP81, GAS2L1P2, CICP17, FEM1A, PLA2G4E, BCL2L10, MCIDAS, ITIH4, TRIM26BP, ICAM1, IFI27L2, SCAMP4, IL26, UPP1, CASP1P2, UBALD2,
MTX1LP, PALM2AKAP2, NMD3P1, PRDX2P4, IFI27, ARHGEF38, POU6F1, TRBJ1-5, MRPL49P2, TRPM7, SOCS5P4, SAGE1, TNFAIP8, SEC16B, MAPRE1P3, ZNF317, THAP11, PTTG1P1, IMP3P2, BNIP3P22, DNM1P38, TRGV2, MYL12BP2, HDGFP1, ASB2,
GLS, IGHV4-39, SPINK5, ZBTB38, FAM197Y9, MC1R, ATP6V1G1P7, CCND2, TBC1D1, POTEM, BOLL, CHN2, CPVL, DPY19L2, SPATA31A7, ECPAS, CEND1, TAS2R2, FAM169A, CALCA, PRR23D2, ZNF43, TMCC3, IGHEP1, IGHVIII-38-1,
NT5M, CROCC2, POTEG, GPRIN3, ARF6, SMIM18, MYO5A, TIGD4, KLF6, CADM1, NPPA, ENPP7, RPL7AP28, YWHAQP6, ALOX12B, AP3D1, LRRC14B, VN1R107P, MKRN9P, RPS4XP19, PRYP3, CHEK2P2, CGAS, KDM4E, ARHGAP25,
ARHGAP30, DDX3Y, MAGEA4, APOBEC3H, ELL2, CPA5, TGFBR3L, OXCT2, HMGB3P24, ST8SIA3, CLIC5, TRIM46, LHFPL3, KRT8P15, ST6GAL2, WNK3, CCL1, ZNF416, NBPF14, BRD9P2, SNX18P8, MYCN, PM20D1, NXF2, GJA3,
GTF2IRD1P1, FAM90A12, RTBDN, PLA2G5, TTC23L, IFI44, B2M, FOXN3, RBMXP2, TAP1, BSNDP2, DUX4L9, FTHL17, SPDYE8, SLC23A3, HIGD1AP6, ZNF815P, ANKRD18CP, GPR160, ENTR1P1, OTOP3, POU3F2, PSAP, OR7E102P, ZNF208,
MARCHF9, CASP1, UGT1A9, WNT5B, GNGT1, TRPC4, BTNL3, RPL23AP24, ESRRAP2, UBE2L6, FOXD4L6, CARD18, TMEM232, PARP4P1, OTOGL, PCDH8P1, CYP4F29P, IGHVIV-44-1, RPL7AP3, TRGV5P, VN1R9P, RGS1, ZNF772, GAPDHP76, PLEKHH3,
CCNI2, AMDHD1, POU5F1B, TECTA, TRPM8, RPL14P5, ASLP1, CCND3P1, SLAMF7, TSSK1A, PTCHD3P3, IFNA21, ITGAL, ZNF165, PCOLCE2, TRAM2, CYP2D6, SALL4P6, FAM220A, XAGE3, JAK3, ITGB7, HEPACAM2, WFIKKN1, BGLAP,
EVC2, FAM238B, IGHE, ANO3, SPDYE17, LRCH2, CPEB3, IGSF11, RHOXF1P1, RNF122, SEC14L1, IGHV3-38, PEG3, ICA1L, MTMR8, VN1R83P, CD160, TBC1D27P, TCEANC2, TMSB4Y, SPATA31C1, SNX18P14, RLN1, YPEL1, HPS4,
ERICH6, PIK3IP1, GHRL, PLEKHF1, DCC, LAMP3, FAM111B, GJB2, OPRM1, IRAG2, KIF28P, XCL1, GOLGA2P8, TPT1P14, RHOH, AKAP3, TPTE2P1, ZNF582, URGCP, ANKRD20A17P, CHD7, AGAP12P, PCBP2P1, RPS15AP36, CEMP1,
CHI3L1, DPH2, ZBTB32, FCF1P6, HBD, LCP1, PLEK, CALN1, CICP16, CCM2, RPL39P36, MDFIC, RPL5P9, OR5BH1P, VCY1B, ROM1, SCPEP1, GLDN, LARP1P1, SETP17, OR2B6, SELL, KIF5C, CTBP2P4, CEL,
IGLC2, EIF1, POTEH, ANP32CP, RARRES2P11, SCN4A, SLC9A3, TDRD15, MAFIP, SQSTM1, TMEM86A, ZNF491, IGHV1-45, RNF4, WDR76, KRT18P39, MEF2C, OR7E117P, IDUA, CICP22, APBA3, GOLGA2P5, STARD9, P2RX2, SIRT6,
ELF2, PLAC8L1, TULP2, MAGEA2, NUP210, TMEM238, PGAM5P1, OXCT2P1, AMPD1, BMS1P22, LRRN1, ELMO1, ADPGK, FBXW10B, PIP4K2A, SCNN1G, RDH8, CMTM2, TRIM75, FAM106C, ROR2, RPS2P25, UBL4B, FAM133A, DERL1,
PAOX, KEAP1, MAP4K1, LPIN1, PDE3B, NHLH1, FAM174B, RFPL4AL1, CGA, INPP5J, IL9RP3, IGLL5, BFSP2, NRL, TSPAN5, CDCA4P1, UGT2A1, ADD2, ASB16, POLD2P1, SLC25A5P5, NLRC5, GSTA9P, DPY19L2P2, AMDHD2,
RETREG3, NF1P10, PHB1P6, ZNF844, OR2AE1, BTN3A2, KCNS3, ZFAND4, SH3GL1P3, PTGER4P2, GAPDHP24, RNF38, SEC14L1P1, SCNN1B, PCP4, LTA, FNIP2, PDCD4, CYCSP6, ADORA2A, KBTBD8, DCAF12L2, IRF2BPL, SIGLEC16, CORT,
ZFP36L2, ANKRD12, RABGAP1L, RASL10A, SLAIN1, SNX18P1Y, PDE6B, FAM220CP, NAP1L2, CLEC18A, CSPG4P4Y, NPAS1, ITSN2, IGLC1, CAND2, JTBP1, SNX18P24, RPL23AP86, PRDM1, ZMIZ2, ANKDD1A, ZNF727, GOLGA8VP, CALCB, CHST7,
PRKD3, FOXJ1, MTCO3P42, HMGB1P35, CYP2D8P, ARID3A, CDC42EP3, ANKRD18DP, RPS3AP54, PDE7A, JAKMIP1, STRA8, CNTRL, ST8SIA4, SIPA1L1, ACOT12, CLUHP5, LCN9, CCDC69, RUNX2, CEP350, FAM209A, TP53TG3C, VEGFB, BCL11B,
SRGN, ITGAD, SMIM35, PGAM2, MLC1, NUP62, AGGF1P10, PIWIL1, MSANTD1, MADCAM1, S100PBP, IL23A, SLC26A7, CAPN3, XBP1, KCNK1, ZKSCAN8P1, DNAAF1, CIITA, SLC68A2P, HBB, ADAM28, FSTL5, NPM1P40, MAGEB2,
KCNK7, CT45A8, PHB1P19, FAM117A, LINC00933, ETNPPL, RNLS, KCND1, FRG1DP, HAUS2, AGT, ENAM, FDPSP4, ZNF275, TPRG1, ADHFE1, ZNF331, EIF3LP3, CLEC18B, SCT, FEZF1, LSG1, ZNF682, KCNAB2, SPDYE2B,
METTL15P3, HVCN1, GRIK4, VDAC2P4, TIAM1, PDIA3P1, SLC3A2, DIPK1A, IL6, NLRP4, RPL7P50, TCF4, HLA-C, GLYATL1P1, NUP210P3, STX11, ELOVL4, PCSK1N, TSPO2, GHRH, NUS1P1, CAMK2N2, CLEC9A, PSMA8, RAC2,
PAK1, SPINK2, PEX26, HDAC9, PTPN7, PMS2P11, SCX, BNIP3P30, PARD6A, TLE4, SLC25A6P5, BAGE5, PIM2, HSD17B14, RALGPS1, YWHAZP4, KIAA0040, MTND3P25, EIF1AY, RAG1, SCN2A, TXK, INSM2, VOPP1, KLHL1,
ST3GAL6, CD28, HNRNPA1P56, BTNL10P, ASB9P1, ATP8B5P, RORA, NFKB2, MRGPRX2, PLA2G15, IFNAR2, DPP3P2, FAM47A, SRPK2, FAM218A, MROH3P, SDR42E2, DGKI, CORO6, CATSPERG, RPL23AP29, ZAR1L, DDN, SMURF2P1, HMGB1P31,
ILDR1, POU4F2, ACOXL, ZNF229, GSTM1, H3P12, ARHGEF2, SLC25A15P3, IGHV1-46, GNAT2, CASQ1, PITPNC1, MAP3K14, KLF2P4, CGB2, TESC, RASD1, KCNH8, TLR1, ZNF835, LGALS12, MCHR2, DNAH7, TRBC1, RHOXF2,
DERL3, SCRN1, CIDEB, CLCN3P1, INSR, KCNJ4, DBIL5P2, CXCR4, P2RX7, ZNF890P, TRBV5-4, CHIA, WFDC5, RASGEF1C, KRT8P43, GOLGA6L4, NPIPB9, ZIK1, CCL3L3, ZC2HC1C, SAMD9L, PRR23D1, MIR1199, SH3PXD2A, RNF2P1,
SLC25A18, NPAS3, DSCR4, MAN1C1, MGAT2P1, CHKB-CPT1B, OTUD5, OR1AA1P, SH2D2A, TRAF3IP3, SYNDIG1L, NTN5, GPR151, FMO9P, GPR15, GALM, CCR5, SYNE3, AQP3, MRPL34
